mRNA processing
Caenorhabditis elegans, Gene Ontology annotations

Any process involved in the conversion of a primary mRNA transcript into one or more mature mRNA(s) prior to translation into polypeptide.

Identifier: GO:0006397
Parent terms: is a RNA processing; is a mRNA metabolic process
Child terms with annotated genes: mRNA splicing, via spliceosome (164); 7-methylguanosine mRNA capping (4); mRNA 3'-end processing (27); mitochondrial mRNA processing (1)
Aspect: biological process
Evidence codes: EXP inferred from experiment; IBA biological aspect of ancestor; IEA electronic annotation; ISS sequence or structural similarity

Genes annotated directly (4):
- cfim-1 (Cleavage and polyadenylation specificity factor subunit 5): involved in, IBA; IEA
- cmtr-1 (Cap-specific mRNA (nucleoside-2'-O-)-methyltransferase 1): involved in, ISS
- gld-2 (Poly(A) RNA polymerase gld-2;polynucleotide adenylyltransferase): involved in, EXP PMID:12239571
- gld-3 (Defective in germ line development protein 3): involved in, EXP PMID:12239571

Genes annotated directly: involved in, IEA (21):
- bcas-2 (Pre-mRNA-splicing factor SPF27)
- casc-3 (Protein CASC3)
- dbr-1 (Lariat debranching enzyme)
- gpch-1 (G patch domain-containing protein 1 homolog)
- gut-2 (U6 snRNA-associated Sm-like protein LSm2)
- hrpl-1 (RRM domain-containing protein)
- ire-1 (Serine/threonine-protein kinase;non-specific serine/threonine protein kinase)
- lsm-1 (U6 snRNA-associated Sm-like protein LSm1)
- ptb-1 (RRM domain-containing protein)
- rbm-25 (PWI domain-containing protein;RRM domain-containing protein)
- rbm-39 (RRM domain-containing protein)
- rbpl-1 (E3 ubiquitin-protein ligase RBBP6)
- rsr-1 (PWI domain-containing protein)
- sap-140 (U2 snRNP-associated SURP motif-containing protein)
- ssup-72 (RNA polymerase II subunit A C-terminal domain phosphatase ssup-72)
- T12A2.21 (uncharacterized protein)
- tdrd-3 (Survival of motor neuron-related-splicing factor 30;Tudor domain-containing protein)
- thoc-2 (THO complex subunit 2)
- thoc-7 (THO complex subunit 7 homolog)
- uaf-1 (Splicing factor U2AF 65 kDa subunit)
- usp-39 (Ubiquitin carboxyl-terminal hydrolase 39)

Genes annotated directly: involved in, IBA (6):
fubl-3, fubl-2, fubl-4, C46F11.4, fubl-1, hrpk-2

Complexes and other annotated entities (1):
- GLD-2-GLD-3 complex: involved in, EXP PMID:12239571

Further genes annotated to more specific terms (181):
bud-13, C49H3.4, let-858, emb-4, ncbp-2, snr-6, F28C1.1, ctnb-1, cpsf-2, cfim-2, dib-1, syf-3, cids-1, Y119D3B.12, prp-8, cpf-1, rsp-2, tofu-2, prp-39, snr-3, mfap-1, phf-5, hel-1, lsm-5, angl-1,
cids-2, ccdc-12, sftb-2, pcf-11, cpsf-3, mett-10, prp-38, uaf-2, rbm-5, hrpa-1, cel-1, F40F8.11, R05D3.8, snr-5, sluh-7, fipp-1, mog-3, cwf-19L2, unc-75, ddx-17, sup-12, rnp-6, eftu-2, xol-1, ncbp-1,
C53A5.16, sls-2.4, sls-2.1, C24H11.5, snr-2, luc-7L3, prp-3, wbp-4, cwc-15, repo-1, pfs-2, Y54G2A.13, pmlr-1, mog-2, gldr-2, ddx-46, mel-46, wdr-83, sls-2.3, sls-2.7, F10E9.5, nrd-1, cpf-2, rsp-8, isy-1,
bud-31, sls-2.15, prpf-4, sacy-1, sqd-1, F07D3.3, sfa-1, lsm-4, ddx-23, hrpu-1, rsp-6, spk-1, cmtr-2, F33D11.10, zfr-1, cpsf-4, suf-1, rnf-113, rsp-7, ubl-5, sls-2.14, T23G11.4, lsm-8, lsm-6, pgl-1,
smi-1, clpf-1, lsm-7, mog-5, gls-1, pqbp-1.1, sde-2, rsp-4, ZK1307.9, sls-2.11, syf-1, sap-49, rsp-1, snrp-200, etr-1, rsp-5, sls-2.16, D1007.4, yju-2, skp-1, prp-31, cwf-19L1, mog-1, snr-1, cyn-12,
snr-7, rbmx-2, K07A1.15, prp-18, swp-1, prp-17, pup-3, cdc-5L, Y108G3AL.2, B0205.15, lsm-3, rsp-3, stip-1, nova-1, prp-19, snu-66, snu-23, eif-4A3, teg-4, fox-1, rnp-5, teg-1, snu-13, sls-2.5, rnp-3,
rnp-2, mog-7, tag-72, tofu-7, prp-9, dnj-22, syf-2, prp-6, gkow-1, sls-2.6, sftb-1, F36H12.65, sls-2.13, cdl-1, sls-2.10, rnp-7, snrp-3, Y54G2A.12, cacn-1, rbm-17, mina-1, plrg-1, prp-4, smu-1, luc-7L,
snr-4, F10B5.2, rbm-42, cus-2, prp-40, smu-2
